SLC25A16 (Homo sapiens): relations recorded in MSigDB transcription factor motif sets

SLC25A16 has its expression controlled by DBP; FOXA1; TFDP1.